Organism: Homo sapiens
Source: Enrichr library BioPlex 2017
Set type: proteins that physically interact with the named protein or belong to its complex
Resource: http://bioplex.hms.harvard.edu/

Genes (10):
- CHFR (checkpoint with forkhead and ring finger domains)
- CIAO3 (cytosolic iron-sulfur assembly component 3)
- FARSB (phenylalanyl-tRNA synthetase subunit beta)
- GDA (guanine deaminase)
- ITSN1 (intersectin 1)
- MAPK9 (mitogen-activated protein kinase 9)
- NDUFAF5 (NADH:ubiquinone oxidoreductase complex assembly factor 5)
- NDUFS6 (NADH:ubiquinone oxidoreductase subunit S6)
- NMD3 (NMD3 ribosome export adaptor)
- RNF114 (ring finger protein 114)

Set: DTX3
